Organism: Homo sapiens
Source: Harmonizome dataset PFOCR Pathway Figure Associations 2024
Set type: pathway
Association: protein-pathway associations extracted from figures in published literature
Measurement: association by literature curation

Genes (14):
- ALDOA (aldolase, fructose-bisphosphate A)
- BMP15 (bone morphogenetic protein 15)
- CYP51A1 (cytochrome P450 family 51 subfamily A member 1)
- EBP (EBP cholestenol delta-isomerase)
- ENO1 (enolase 1)
- FDPS (farnesyl diphosphate synthase)
- GDF9 (growth differentiation factor 9)
- LDHA (lactate dehydrogenase A)
- MVK (mevalonate kinase)
- PFKP (phosphofructokinase, platelet)
- PMVK (phosphomevalonate kinase)
- SLC38A3 (solute carrier family 38 member 3)
- SQLE (squalene epoxidase)
- TPI1 (triosephosphate isomerase 1)

Set: PMC2742468__F1
Metabolic cooperativity between oocytes and cumulus cells, and the role of oocyte-derived paracrine factors in promoting metabolism in cumulus cells (Pathway Figure Optical Character Recognition, )
Study: PMC2742468
Link: https://pfocr.wikipathways.org/figures/PMC2742468__F1.html
